GO term: positive regulation of oxidative phosphorylation
Species: Canis lupus familiaris
Database: Gene Ontology annotations
Description: Any process that activates or increases the frequency, rate or extent of oxidative phosphorylation.
Identifier: GO:1903862
Synonyms: positive regulation of respiratory-chain phosphorylation; up regulation of oxidative phosphorylation; up regulation of respiratory-chain phosphorylation; up-regulation of oxidative phosphorylation; up-regulation of respiratory-chain phosphorylation; upregulation of oxidative phosphorylation
Parent terms: is a regulation of oxidative phosphorylation; is a positive regulation of cellular respiration
Regulates: positively regulates oxidative phosphorylation
Aspect: biological process
Evidence codes: IEA electronic annotation

Genes annotated directly (3):
- NUPR1 (nuclear protein 1, transcriptional regulator): involved in, IEA
- SIRT3 (sirtuin 3): involved in, IEA
- VCP (valosin containing protein): involved in, IEA
